Disease: central nervous system mesenchymal non-meningothelial tumor
Species: Rattus norvegicus
Database: Rat Genome Database disease ontology annotations
Description: A central nervous system cancer that is characterized by mesenchymal tumors within the CNS that develops from meninges, has material basis in abnormally proliferating cells derives from mesoderm.
Identifier: DOID:502
Synonyms: central nervous system mesenchymal non-meningothelial tumour; non-meningothelial mesenchymal tumor; non-meningothelial mesenchymal tumour
Parent terms: is a central nervous system cancer
Evidence codes: ISO sequence orthology

Genes annotated directly (2):
- Dicer1 (dicer 1 ribonuclease III): ISO from ClinVar PMID:27993330
- Tp53 (tumor protein p53): ISO from ClinVar PMID:16007150
